# autosomal recessive nonsyndromic deafness 79

Organism: Homo sapiens
Source: Alliance of Genome Resources disease annotations
Evidence codes: IAGP association of genotype and phenotype; IEA electronic annotation

An autosomal recessive nonsyndromic deafness that is characterized by prelingual onset with severe to profound, stable hearing loss and has material basis in mutation in the TPRN gene on chromosome 9q34.

Associated genes (1):
- TPRN (taperin): implicated via orthology, IEA based on Tprn (Mmu) | implicated, IAGP

Identifier: DOID:0110526
Synonyms: autosomal recessive deafness 79; autosomal recessive nonsyndromic hearing loss 79; DFNB79; TPRN-related condition
Parent terms: is a autosomal recessive nonsyndromic deafness
